Organism: Danio rerio
Source: Gene Ontology annotations
Aspect: molecular function
Evidence codes: IBA biological aspect of ancestor

Genes annotated directly (3):
- park7 (parkinson protein 7): enables, IBA
- sesn3 (sestrin 3): enables, IBA
- sesn4 (sestrin 4): enables, IBA

Further genes annotated to more specific terms (21):
alox5ap, cat, duox, epx, gpx1a, gpx1b, gpx2, gpx3, gpx4a, gpx4b, gpx8, gpx9, gstk1, gstk2, ltc4s, mb, mpx, prdx1, ptgs1, pxdn, tpo

GO term: oxidoreductase activity, acting on peroxide as acceptor
Catalysis of an oxidation-reduction (redox) reaction in which the peroxide group acts as a hydrogen or electron acceptor.
Identifier: GO:0016684
Parent terms: is a oxidoreductase activity
Child terms with annotated genes: peroxidase activity (21)
